histamine biosynthetic process
Drosophila melanogaster, Gene Ontology annotations

The chemical reactions and pathways resulting in the formation of histamine, a physiologically active amine, found in plant and animal tissue and released from mast cells as part of an allergic reaction in humans.

Identifier: GO:0001694
Synonyms: histamine anabolism; histamine biosynthesis; histamine formation; histamine synthesis
Parent terms: is a histamine metabolic process; is a biogenic amine biosynthetic process
Aspect: biological process
Evidence codes: IBA biological aspect of ancestor; IDA direct assay; IMP mutant phenotype

Genes annotated directly (3):
- Balat (Beta-alanine transporter): involved in, IDA PMID:28806173
- Hdc (Histidine decarboxylase): involved in, IMP PMID:39242788; IBA
- t (tan): involved in, IMP PMID:12486147; IDA PMID:16299587
